neuron spine
Homo sapiens, Harmonizome dataset COMPARTMENTS Curated Protein Localization Evidence Scores

A small membranous protrusion, often ending in a bulbous head and attached to the neuron by a narrow stalk or neck. (Gene Ontology, GO_0044309)

Set type: cellular component
Association: protein-cellular component associations by integrating evidence from manual literature curation
Measurement: association by literature curation

Genes (136):
FRMPD4, PPP1CA, NLGN4X, DNM2, SPOCK1, HOMER2, SYNPO, CACNA1C, ATP1A3, NCS1, APP, CABP1, DTNBP1, MPDZ, ACTN2, SRGAP3, KCND2, SRGAP2, ANKS1B, STRN, CDK5R1, TENM2, SHISA9, RGS14, GRIN1,
NR1D1, CNIH2, ARFGEF2, DLG4, GPER1, CACNG8, CPEB4, NEURL1, PDLIM5, SYNDIG1, PTPRO, NETO1, SRCIN1, CDK5, CHRNA3, SEMA4C, SIPA1L1, MAGI2, CACNG5, NSMF, GRIA1, DNM3, AXIN2, AXIN1, PTK2B,
MTMR2, GRID2, GRM5, GRM1, CRIPT, GIPC1, KCNN2, SHANK2, SHANK1, LRP4, SHANK3, PRKAR2B, CHRNA7, LYN, MIB1, FYN, HOMER3, LRRC4, FBXO45, PTEN, NTRK2, EPHA4, PPP1R9A, LRP8, SEZ6,
NETO2, P2RX3, MYH10, SLC9A6, ITGA8, ADD1, PTCH1, LPAR1, IFNGR1, ADAM10, LAMA2, PLCB4, ACTN1, ASIC2, KLHL17, FMR1, SOS1, PPP1CB, LZTS1, ITPR1, PPP1CC, P2RX2, CAMK2N1, RAB8A, CANX,
OPHN1, CHRFAM7A, PALMD, RGS10, ADORA1, GRIK5, GRIK2, GSK3B, ITPKA, SLC8A3, DLG1, ARRB2, ARRB1, CHRM1, ACTB, PALM, GRM3, MYD88, FBXO2, YWHAZ, SHARPIN, P2RX6, P2RX4, KCNJ2, ALS2,
EPS8, RAB8B, EEA1, DRD2, DRD4, MYL7, DAB1, ATP1A2, GRIN2C, DBNL, CTNND1
